Disease: Joubert syndrome 13
Species: Danio rerio
Database: Alliance of Genome Resources disease annotations
Description: A Joubert syndrome that has material basis in homozygous or compound heterozygous mutation in the TCTN1 gene on chromosome 12q24.
Identifier: DOID:0110982
Synonyms: JBTS13
Parent terms: is a Joubert syndrome
Evidence codes: IEA electronic annotation

Associated genes (1):
- tctn1 (tectonic family member 1): implicated via orthology, IEA based on TCTN1 (Hsa)
